# Melanoma (part 2 of 2)

Organism: Homo sapiens
Source: Harmonizome dataset DISEASES Text-mining Gene-Disease Association Evidence Scores 2025
Set type: disease
Association: gene-disease associations from automated text-mining of biomedical literature
Measurement: association by text-mining

A malignant neoplasm derived from cells that are capable of forming melanin, which may occur in the skin of any part of the body, in the eye, or, rarely, in the mucous membranes of the genitalia, anus, oral cavity, or other sites. It occurs mostly in adults and may originate de novo or from a pigmented nevus or malignant lentigo. Melanomas frequently metastasize widely, and the regional lymph nodes, liver, lungs, and brain are likely to be involved. The incidence of malignant skin melanomas is rising rapidly in all parts of the world. (Stedman, 25th ed; from Rook et al., Textbook of Dermatology, 4th ed, p2445). A malignant, usually aggressive tumor composed of atypical, neoplastic melanocytes. Most often, melanomas arise in the skin (cutaneous melanomas) and include the following histologic subtypes: superficial spreading melanoma, nodular melanoma, acral lentiginous melanoma, and lentigo maligna melanoma. Cutaneous melanomas may arise from acquired or congenital melanocytic or dysplastic nevi. Melanomas may also arise in other anatomic sites including the gastrointestinal system, eye, urinary tract, and reproductive system. Melanomas frequently metastasize to lymph nodes, liver, lungs, and brain. (Experimental Factor Ontology, EFO_0000756)

Genes, continued:
ARHGEF7, RNF128, DAB2, NODAL, EPB41, RRAS2, TTC4, TNS1, GIT1, NUDT1, HTT, MRAS, FBXO32, MAGEF1, DFFA, SPEN, H2BC11, ZBTB7A, UBA1, SIRPG, RUVBL2, CXCL17, KARS1, PLA2G2A, SAMHD1,
FBXO4, RGS5, ARHGEF6, RCC2, IQSEC1, VCP, ARPC2, ESCO2, ELOB, EIF1B, MAPK6, PLOD2, EIF3H, EIF3E, MYCBP2, RBFOX3, NMUR1, STK4, LRP2, SHOC2, CAMK2G, BTNL9, ALOX12, ALDH3A1, ALKBH3,
HTR2B, CASR, HNRNPH1, CDK13, VASH1, H2BC18, LRP8, CHIT1, LPAR4, ARHGEF12, H2BC17, PFN3, GDPD3, ATOX1, LGALS7, SENP1, PTX3, CRTC1, SORT1, P2RY12, GPR18, JAM3, EFS, BTN3A3, CAPN2,
GPR68, RBM39, KAT7, UBE2V1, WIPI1, SLC1A4, H2AC1, ITGA10, KCNJ11, MAGEB18, VGLL4, MUS81, PKN3, CRYZ, RBBP7, LGALS7B, ZC3HAV1, HMBS, WWP2, GPRC5A, RAET1G, H2BC14, LTA4H, OGDH, POLB,
TNFRSF13B, E2F8, DEFB1, TPT1, ZBTB7B, DRD2, PASD1, ADK, P2RY13, HNRNPU, PRKD3, TRPM4, TGM1, ANLN, GDF2, ADRB3, CCN5, LIG3, VAMP7, MAGEB4, CTSH, CTSZ, CBX3, RAD51AP1, TREX1,
BTC, ERRFI1, DDX17, H2AZ2, CDCA2, LCP1, SMC1A, HGS, PFN4, HSF1, EGFL7, RACGAP1, FIS1, F10, HLA-DRB5, SPINK1, MFSD12, GNA15, TNS2, KIF14, EVPL, AVP, H2BC13, SCD5, CLIC4,
MAP3K4, SOX8, LAMA5, TUBA1C, PRDM2, HBB, TNFSF13, SH3PXD2B, SPANXD, SSX3, PRMT7, NR1H4, ZPR1, MAPKAPK5, KLK7, TGFB1I1, ING5, SOCS6, TFAP2B, PPRC1, HMGCL, PCK2, DUOX2, DNA2, CYBA,
RHOU, TRAF4, ST14, MAZ, APOBEC1, H2BW1, TPD52, TRIM11, TRIM16, SLC49A4, NFKBIB, DOCK2, CDK11A, ESCO1, PARG, NLK, TSPAN1, CALCOCO2, AGR2, MFAP5, PDLIM7, ACSL1, TNFRSF11A, HNRNPM, FSTL1,
HOXC13, ELOC, USP17L2, GLRX, MAX, USP6, ERG, KDM2A, POLM, SLC43A2, VAMP8, TNFRSF6B, LTBP1, PAK6, PIM2, OTC, EIF3B, TNFRSF19, IBSP, MAD2L2, AHCY, MAFG, H2BW2, ZFHX4, RAB8A,
MMP25, CAPN1, NFATC4, SLURP1, SIK2, CS, OPTN, HILPDA, PEG10, KHSRP, RSPO2, TXNDC9, ERCC6, ANGPTL2, TXK, ASCL2, NUMA1, EZH1, CDH4, TIMP4, BCAP31, CNOT6L, PCDH7, IRS4, MACF1,
IFI44L, SLPI, MSX1, DLGAP5, KIF18B, PPP1R12C, PLXNA1, NCF2, MACC1, GRN, PAF1, FANCG, INPP5J, MATK, PTGDR2, NFIA, AMIGO2, NOP2, MORC3, TRPM2, NLRP2, SYCP1, HOXC8, RPL32, STIL,
RPS27A, RAB4A-AS1, BCLAF1, PCSK7, BTNL2, CAMKMT, TCF21, PSEN1, EPHB3, RNF31, MMP24, KAT6B, BCL11A, ELP3, MST1, IL17B, DYRK2, INPPL1, ST3GAL4, CYP2C8, MAP3K14, GP6, ANKRD1, MSI2, GUCY2C,
PYDC1, TMED7-TICAM2, IL17C, NLRX1, RPS6KA6, RBM5, RAD9A, MKNK2, LZTS1, PDE4D, HMGB3, NUP214, CCNH, MMP17, PLXNB2, CLEC6A, WNT16, PDK3, RAD54L, PPP1R12A, RNF168, MIER1, BECN2, POU3F3, CREB3,
HMGN1, ALYREF, PCBP2, BOK, SLC25A37, GPC2, TKT, RNASE2, PDZD4, IL1RAP, PEA15, MCM10, IL17RB, CASP14, IL27, ARHGAP22, CYP2B6, TIMELESS, GTF2B, MTUS1, MKRN1, LALBA, CHD3, TRPC3, EPGN,
CPA3, CCL3L1, SEMA5A, ASB2, AZIN1, AGAP2, GADD45G, CDK20, BAG4, ADAMTS18, RECQL, PLP1, SPRR1A, LAMTOR5, ERO1A, ABCB8, MSTN, ADGRV1, ASPM, ADORA2B, ATP1A4, ATP1A1, PPP1CC, GTF2I, SRRT,
IGFBP4, TSPAN10, TRAF7, MYLK, RCHY1, HES6, RTKN, MGAM, H3C3, PIK3C2B, RAET1L, CCNG2, SLC35A2, HASPIN, ORM1, PDP2, KLF3, HDAC5, TFAP2E, ANK2, PTPRS, BMPR2, KRT6B, DVL3, PAWR,
LIMK2, SPINT1, DEFB103A, PCLAF, THRB, SH2D1A, GJB1, PKP1, DUX4, ELAVL3, RRAGC, CDK14, SALL2, RPA2, SPAG9, GMPR, NEIL1, AMOTL2, KCNH1, BCL11B, OGA, PFKL, TJP2, TRPC6, PDIA6,
CD72, C1GALT1, FZR1, FBL, PIEZO1, TM4SF1, PGAM5, PTGFRN, RNF4, KLKB1, SMARCD1, PLIN1, GNAI2, DDX11, FRK, UPF1, MED23, TUBA1A, CH25H, GNG2, SAA2, DPP8, CLDN11, EDIL3, GDPD1,
PCYT1A, IGFBP6, DSG3, LAMB1, CERS6, KRT4, MT1F, UCP1, SAT1, METAP2, HJURP, FCSK, PGK2, NEK7, AURKC, IREB2, ADAM28, PITRM1, EIF4G2, HES5, XRN2, RPS3, PSMB5, ABI1, GFER,
FMNL3, BBOX1, CDCA4, NIPBL, CDK11B, HDAC7, HRG, BLK, ESPL1, SLX4, NFKBIZ, PMEPA1, SP100, CRYAB, NOX3, HSPB8, TICAM2, WRAP53, DYRK1B, COL7A1, TFPI, DTYMK, SOAT1, FCER1A, FBN1,
XIRP2, CAMTA1, HMGA1, SS18, S1PR4, NSUN6, LMO1, ELF5, PPP6R1, GAGE12F, LRG1, SHC2, PSME3, CAVIN1, SELENOP, SYNCRIP, SLC40A1, DNAH5, FBXO5, DIRAS3, HLA-DPB1, ABCC4, PALLD, JAM2, F7,
TSC22D3, ARHGEF11, RPL19, TXNRD2, BCAN, LZTR1, KIR3DL3, ANXA7, MTA2, KAT8, PARP3, RPS15, TAB3, ADARB2, ORAI3, GMPS, ZNF77, KLK2, CSTA, ARHGAP26, KCNK9, CTF1, TUBB6, SLC45A3, CAGE1,
MAP3K12, TFCP2, HADHB, CPT1C, PPP2R5C, SHBG, FFAR2, NKX2-2, EPHA10, SOD3, STAB2, SAE1, ASPN, GRHL3, NEO1, TADA2B, PTGDS, ZBTB33, ACVRL1, PRKAB1, SOX15, RAB9A, SPANXB1, MAPK8IP1, ARHGEF1,
IL11RA, GGT1, FGA, TEAD3, CLEC2B, QPRT, RPL22, SMARCC2, KDM4D, ADORA1, CARD9, STRN, PROM2, PTP4A2, TUBA4A, SUCLG1, NACC1, RAN, FUT7, RASEF, NKD1, ARRDC1, VAMP3, FMNL1, RYR1,
OR51E2, AGAP3, SEC22B, TKTL2, AMPH, CP, BNC2, LAT, ECPAS, PHOX2B, GP1BA, B4GALT2, FCN1, COL2A1, RASSF2, ATF5, FBLN1, AFAP1, CALCR, HAPLN3, AASDH, ENAH, TUBA3D, ITGA7, ABCB4,
IMMT, H3C2, HOXA11, NFYA, BTNL8, IL17D, PPP1CB, WNT10A, STIP1, C1QBP, RPA3, B4GALT3, TAX1BP1, SUV39H2, MBL2, BTNL3, CLIC1, PHF5A, MYO10, PKP3, PARP9, RPS18, MYOF, VGF, DMD,
ERC1, PKMYT1, RTL1, GIPC1, PTPN12, SFRP5, SCGB1A1, SLC24A4, STARD13, QPCT, DEPDC1, SF3A1, OPRM1, MRTFB, MUC17, TRIM59, RUNX1T1, IER3, NDRG2, CAB39, COX6C, DHRS2, MYSM1, EIF1, TRIM31,
KLK10, FUT1, CENPV, TUBB4B, ALDOC, BUB3, RGS19, SF3B3, PELI1, RASA4, BTN2A2, BCL9L, HOXD8, SNAI3, PATJ, PRUNE2, SLC23A2, ENTPD8, PNP, SET, KMT2B, TAOK1, SCN10A, MSX2, SEMA3C,
RNF123, FHL2, TP53AIP1, USP39, COLEC10, RRAGA, IFNL3, SRPK2, DUSP3, FOXF2, ANXA3, STAG3, HMCN1, SH2B3, GPC6, LTB4R, GABBR2, BOP1, VPS4B, COL10A1, LIPA, HTATIP2, CCNI, ATP2B4, RIPK4,
RNF125, EMP1, ADAMDEC1, RBFOX2, DBF4, ASCC3, RBM4, PRMT3, HTRA1, GLDC, ANTXR2, PPFIBP1, MMP19, GPR183, TNFAIP6, TFF1, FERMT2, UBE2D2, FUT3, GFPT1, PLXNB3, FANCF, OPA1, SNCG, ZSCAN1,
PUM1, LXN, RNF7, GABRA3, CCN6, FANCL, HMGCS2, UBE2D1, PLXNA4, RASSF6, B3GNT3, UBE2B, IL17RC, NHP2, ORM2, NMU, WASF3, C1GALT1C1, AKAP13, LIPE, TARDBP, MEF2D, FGFBP1, UTY, ADAM8,
CLNK, PRDX5, ORAI2, MEOX2, MARCHF8, ZFHX3, SI, CSF2RA, DNAJB4, SRSF9, TGIF2, CDH19, CYP2R1, UBE2D3, GHRH, RASAL1, IL25, EBF1, SIGLEC8, NHEJ1, RGS2, PLEKHF1, CPT2, ST6GALNAC1, RANGAP1,
APBB1IP, RNF135, UBE2V2, BRIP1, TP53I11, GGPS1, UBD, DEF8, GNRHR, TUSC2, HAS1, LASP1, MLXIP, CTSW, PRMT2, REST, RAB3D, P2RX1, ISL1, BRD1, MXD1, EIF3D, CFH, SPRR3, MOK,
MAP4K3, DHX36, GNAO1, MAPK4, RHOT1, SRSF7, ANKHD1, LIG1, SH2D3A, CSNK1E, PARP14, CYTH1, ENTPD3, KDM7A, PDCD6, UBE2T, MDH2, PAICS, DHCR24, FAT2, LRRFIP1, ESRP2, PLA2G2D, FCRL6, DIS3,
TPM4, VSX2, CNOT9, MGP, DACT1, MIA3, ZBTB10, PSAP, HCAR2, TFDP1, DOCK4, RASSF10, DCTN1, NPPA, HHIP, NDFIP1, HMGN5, KMT2E, FBXO22, CST3, FAAH, NEIL3, CBX4, ACOX1, MPL,
ASPH, CTH, ARPC5, H3C6, LYPD3, CKS2, WDFY4, PSEN2, ATP1A3, APLN, MPRIP, NUCB1, GNB2, SOX3, APOBEC3C, DLD, CSH2, ASF1A, ACSL5, TFF3, MYF5, IPO7, SHB, KNL1, TAPBPL,
PITX2, RFX5, ANXA4, SENP3, GNAI1, MSH4, ADAM29, ADAT2, SPOCK1, ATF7IP, PIM3, VMP1, HLA-DQB2, PLAC1, RARRES1, RAB10, KDM3B, SOX21, TRIM63, OIP5, APOD, SMYD2, IRF2BP2, FABP3, ENPEP,
SETDB2, DTX1, XRN1, ARTN, FERMT3, CAPZA1, PHF8, EHF, PRDX6, GRM8, CELF1, TSPY1, TFAP2D, FUNDC1, UCHL3, STK38, HAS3, CA1, FGF21, LAMTOR1, PAPOLG, GNE, S100A14, HSPE1, OLFM4,
GHRL, VPS18, CLIP1, GOT1, KRT13, MPG, USP2, CPEB4, LPCAT1, ATP7B, YBX3, FXYD5, MFF, GPR161, LY6E, YWHAB, SERPINA6, GTSE1, GRM5, BCL7A, CTSE, MOB1A, MAP2, SLC39A6, MBNL1,
TBX5, MTR, H1-1, ACSBG1, CBX5, TUB, TUBB1, REPS1, PITPNM3, MYBL1, IARS1, ATG9B, ASF1B, LTBP2, GPR35, RBFOX1, HAMP, SMUG1, MRC2, CAPN3, GLIPR1, KRT9, NFS1, RAB1A, SRSF5,
CISD1, ITGBL1, BATF2, LTBP3, FECH, SRSF10, TRIM22, ANXA9, SCO2, GFRA1, TRIM14, HRH1, IFIT5, ING2, NOP10, RPS5, GAB1, AP1S2, NRG2, GAD2, SNRPA, PAK2, COMT, LGALS2, SLC38A9,
PIDD1, CSF2RB, AKR1B10, DMBT1, DCAF15, OXT, TMEM219, UNC5B, NID2, APOC1, GPKOW, PLOD1, ANKRD30A, PRDX4, ARPC1B, SOX7, MLLT1, STAM, HOXC10, MARK1, NR5A2, GSTO1, EPS8, MEX3B, OPN3,
PCDH11X, ADCY1, EXT1, EFEMP1, PKN1, PSIP1, SMC5, ZFP36L1, ATG2B, PLPP3, KLF8, RGS16, FGF11, FAM131B, KPNB1, PTPRN, TOP3A, KIF15, RASGRF1, RPE65, ZBTB4, CNTN6, POU2F1, RCAN1, ARSL,
RAB6A, TRIM8, CDCA3, RFC4, ARL6IP5, ADAMTS4, ST3GAL6, TRIP13, FOXN3, DOCK10, SPTLC3, DLG4, NDUFB9, SCAP, DPYSL5, GAS7, GDF1, SPATA19, CNTF, TALDO1, PTP4A1, RASD1, SELENOK, OR2C3, ZNF703,
NSUN5, ECE1, LONP1, RHOV, LGR6, CSNK1D, UBE2M, EIF6, AMY2A, CBX1, NMT1, RPA1, NDUFA13, EDEM1, ARF5, DCAF1, EHMT1, KIFC1, ABHD2, GALNT14, DHX37, CACYBP, TRPV3, TMEM176B, RNF20,
VDAC3, NFIX, ATP5F1B, NSUN4, STRADA, TCF7L1, CACNA1G, HUS1, SRCAP, NEU2, SOX12, PRR5, PITPNC1, MC2R, KL, PHF10, H1-5, JAML, RIN1, GRM4, PER3, ADRM1, APOBEC3F, GRB10, ARHGEF28,
PCGF1, ANGPT4, GLYATL1, MAPK15, ANGPTL1, GALNT1, ADH1B, CAPZA2, AEBP2, DHX15, NCKAP1, AZU1, SHPK, SIGLEC5, P2RY1, PTPRF, TMEM119, ZDHHC3, CCL4L2, NEIL2, RCE1, RFX1, ROR2, PFKFB1, DTX3L,
MTHFD1L, RGS20, SEM1, CDC34, MINK1, PRKAA2, CORO1A, ADRB1, IL18RAP, FOXP2, AFMID, DDT, TCHH, NPPB, BLNK, AMY1B, ITGA8, JUP, SPTLC2, RBP1, B3GAT2, SCARF1, VAPA, CLCA2, CNTN2,
DNAJA1, MED13, SPOPL, PATZ1, GPR4, PTPRU, PSMB4, PPA1, IRGM, F2RL1, F13A1, NCK2, PPP2R2D, RPL26, HIP1R, ADIPOR1, DDX1, ARF4, AGPS, RELN, PTF1A, AMOTL1, ICMT, HLTF, LIMS1,
DNAJB8, ZDHHC4, FBXW11, SOCS7, TAF1, FCAR, SFTPC, ACTG2, PYCR2, SASH1, ACRBP, TRIB1, TMEM11, LSP1, OPN4, SH2D1B, GPR65, TIPE2, HOXD9, RPL8, DIDO1, IRAK2, DPF3, RAB32, SEPTIN7,
C4B, YWHAG, NLRC3, TRAF3IP3, FERMT1, NEK11, WIPI2, RAB11FIP1, LHPP, AKR1B1, BAIAP2, SEC62, PARVB, SIGIRR, OTUD7B, SPNS2, COL8A1, CTU2, CCNT2, PAPOLA, GPA33, HOXC6, PIWIL2, RAPGEF2, SPTLC1,
INSIG1, DDX46, LRBA, SOCS4, PIP5K1A, TMPO, ZDHHC13, CLDN2, TBL1XR1, SLC38A5, WDR4, PSMD7, ARL11, EPS15, ATOH1, A1BG, CAD, TUBB4A, DUSP10, G3BP2, SSTR1, KLF10, MIB2, THSD7B, FMOD,
ACTN1, GHR, DGAT1, GRM6, EN1, NQO2, CETN2, ERAS, PLCB3, TAF1L, CDC42EP3, CEBPE, HARS2, SPIB, NPC1, CNR1, PMCH, LNX1, RPS19, RAB34, H1-2, SETBP1, ADGRL3, HORMAD1, GAN,
ATG9A, DDX3Y, TNIK, CYFIP2, AHSA1, SLC25A25, FDXR, RYBP, FOXF1, VANGL1, PLEKHS1, POLQ, PRMT8, CYTH3, CARD8, HOXC11, ILF2, WDR11, ALDH1B1, KLK5, SLC7A8, HERPUD1, AMY2B, SHPRH, NCOA6,
EMP3, PKHD1L1, PSMA1, ZDHHC9, P2RY6, TUBA3E, USP3, PPP6R2, ARHGEF25, PLXNA2, UIMC1, ASXL3, WNT9A, ATG4C, WWC1, NISCH, MEF2A, IL5RA, LYST, CREB3L1, DCP2, MT1A, DGKB, PLAG1, TKFC,
IFI35, CBX2, LLGL2, REC8, NR2F6, UBE2F, UGT2B7, THBS4, SLC2A2, ELMO1, RPS14, DLC1, PAPOLB, RGMB, SLC31A2, GRK6, FBXO38, SSTR5, UMPS, PIGR, VGLL1, SLC38A3, KANK1, UBB, TRPM5,
G6PC2, CLEC5A, RAB23, RANBP1, VSIG8, ZNF831, NSUN3, NLRP4, ABCA9, EPHA6, SNX9, DNM3, CERK, OLFML3, UHRF2, CKLF, PTPN7, SPINT2, SLCO1B3, EPB41L3, LY9, ARHGAP24, DDX39A, TCF15, YEATS4,
NME4, VPS11, FOXK2, TLCD3B, PEAK1, IMPDH1, PPL, ABCA5, ZNF410, POU4F1, NGDN, SMC4, RASGRF2, CBLB, PLVAP, IFITM2, MAGEB3, FGFRL1, AK4, OXNAD1, PPP1R3A, HOXB4, WNK1, GSTM3, OTOR,
GSTA1, COMP, HAVCR1, ERMAP, TUBA8, NCF4, CXXC5, NCSTN, PCNT, CERS2, PRLR, COL16A1, NFE2L1, HOXA13, UBE2L6, HHAT, PRNP, RASSF3, WSB1, YKT6, SLC25A11, ATP5IF1, AGO4, AKR1C2, ROBO4,
MAL2, IRX3, MDFIC, CHMP4C, TRIM5, RAD54B, RAB40AL, FOXE1, ITSN1, AZIN2, DCHS1, GOPC, VLDLR, SENP6, MOAP1, AZGP1, ZCCHC4, CRLF2, TFF2, CREB3L2, ETV7, SLCO1B1, BICC1, NFE2L3, ST3GAL2,
RGS4, WDR48, ATIC, TOB1, TOLLIP, NRF1, METTL5, TUBAL3, ST8SIA4, APOBEC3H, SORBS1, MOB1B, FOXL2, MAGI3, PSMB2, RASGRP2, PRSS3, EIF4E2, NPAS2, FOXG1, S100A7A, ZIC1, CBX8, DCBLD2, UCN,
DPP9, CFB, GCNT1, PPAN-P2RY11, PYGL, IDH3A, MEGF10, TRMU, ATG4D, RAB2A, WASF1, PPFIA1, RAB1B, ZMYND8, DHCR7, FUT2, RSF1, OSCAR, NAT10, CNDP2, ANKH, MTHFR, TRIM17, GPR87, ZNF224,
ASAH2, UBE2O, HIPK3, LCOR, LIMA1, E4F1, BCAR3, ABRAXAS1, P2RY10, SCAF11, CLPP, RHOD, ZFP36L2, LARP1, FCRL5, RPL27, APOBEC2, FMN2, TRMT6, FMR1NB, PIM1, FANCE, TAGLN3, TNXB, MED1,
CENPM, SP6, NOTUM, TNFAIP2, STAU1, SRSF4, SLC25A1, POU5F1B, HERC5, MAN2A1, SKAP1, TPM2, MUSK, CCDC88A, CNTN1, USP47, RGS7, DLX2, RND1, MT1X, IRX2, TPH1, LBR, USF2, SIN3B,
NPM2, POU2AF1, DNAJB6, DENR, SETD1B, RNF139, CNTNAP2, VANGL2, PTPRA, DOCK8, SUCNR1, ITSN2, HNRNPF, TRPM6, CIRBP, S100A3, BST1, SLC1A3, COL14A1, PARD3, CDC5L, SULT1C4, PTPRO, SLAMF8, CSN2,
ALKBH8, RIOK1, EIF5A, ZDHHC6, SMN1, BMPR1B, HOPX, PKLR, GNB1, TCP1, VTA1, NR1H3, ALOX5AP, CTNND2, FES, NFX1, DIO3, FLII, CDC16, SRXN1, NRIP1, CCT6A, ST13, HRH2, FKBP8,
PSMD10, RIBC2, SH3GLB1, CCDC25, ME2, KPNA1, STX4, F9, SLC5A8, COX4I2, KLF12, HOXC9, PLD1, PIN1, CAND1, PDE3B, ME1, CD300LF, MEIS2, HAND2, SYNPO2, FJX1, TBC1D10C, RNF111, G6PC3,
BCAT2, GSTM2, UQCRC2, GAGE2A, ACTL8, CSN3, RGMA, RND2, B3GALT4, TWNK, FBH1, BAIAP2L1, CTNNBIP1, UPP1, EIF5, GJA4, RBBP5, MOB3B, FHOD1, PBX2, GFPT2, CXXC4, MOV10, PLCB1, LPIN1,
FKBP2, UBA52, CLTCL1, FOXO6, BAMBI, TRIM71, CHD8, ROBO2, TMPRSS4, TARS1, TP53I3, MNDA, CALU, AMH, CDCA7, GLG1, TDP1, SPO11, FER, HOXB8, RAPH1, BAZ1B, FSBP, CTSV, API5,
MMP26, UGT1A9, ADAMTS3, RPL15, CTAGE1, IPO8, MCOLN2, ALDH4A1, PSG5, MRPL19, NAV3, FADS2, GRAP2, POFUT1, ATG4A, NCKAP1L, DCUN1D1, TM4SF5, NDST1, ADAMTS9, MPST, RRAGB, CREB3L4, SH3KBP1, CKAP4,
POLE2, MMP21, FBXO8, HOXC4, GREB1, NPLOC4, FGG, AQP7, PIK3IP1, SLC19A1, B3GNT2, PKN2, OGN, CNN1, SUMO4, MARCHF1, CFP, BMP5, NTN4, NOP14, RGS18, TREML2, CD2BP2, LIPI, TRIM56,
ZNFX1, HGFAC, ETV3, PRPS2, KLK1, TOX4, AMIGO1, MAD1L1, WSB2, MREG, TRPC4, MAGEB16, TRMT112, TMBIM4, SLC26A3, EIF2AK1, HDC, SLC11A2, PPA2, CYTH2, ZNF148, CCNB3, BACE2, MYEOV, WFDC1,
UGT2B15, DDX39B, NCAPH, EIF1AY, INPP4A, P2RX4, CERS5, LMTK3, EIF2A, NOB1, ACSL6, PDE4B, THRA, DLX5, HPN, NSUN7, G0S2, ALOX15B, GNB5, SPAG5, EIF4G3, CTNNAL1, ARHGAP5, ADCY2, CHST10,
PRAF2, LMCD1, MCOLN3, RNF41, RAB17, AKAP1, ANKRD28, ZIC2, CADPS2, PHYH, EME1, AOX1, CBFB, NFYB, NR5A1, HSPBP1, CLCN3, MUC6, PNPT1, FGF23, UQCC1, MARK4, IGBP1, KLK11, AQP5,
EXOC8, EBAG9, UCK2, HNRNPLL, SF3B2, OTUD5, ACAP1, EMSY, P2RY14, RGS17, GIT2, HADHA, TENT5C, HOXD3, MGST1, XAGE1B, C4BPA, SGMS1, RAB21, PPP2R3B, COX17, FBXW8, CDX1, ST6GALNAC3, DDX6,
CANT1, ARHGEF16, ATP6AP1, CLEC3B, SIVA1, NEUROG1, CDO1, GATM, MAP4K5, MBTPS1, EPHX2, LILRA6, ELF4, ELOVL5, CENPS, CASTOR1, PPEF1, CCBE1, DOK2, SF3B6, DDC, PAXIP1, KPNA4, ZWINT, CYGB,
KALRN, ENPP3, ACR, PKNOX1, MAP1LC3C, TUBB2B, SRPRA, SLC36A1, PPP1R14A, SARM1, GNAL, MIA2, GDF11, RAPGEF1, CASD1, GALNT3, CLCF1, TLE4, GINS1, SPA17, IQGAP2, CYSLTR1, ALDOB, ADGRL2, PNLIP,
PHLDA2, HMOX2, SVIL, KRT75, MN1, MAGEB10, MLLT10, FCER2, DAG1, PLA2G7, MPC1, HOXA2, P2RY11, NEU3, ARID3A, KRT33A, CHFR, DHPS, AGO3, PSPC1, PPP1R10, SGO1, PTGES3, GFI1B, SULT1C3,
SLBP, USP25, CES1, FFAR3, IL36G, PDS5A, SULT1B1, USP19, SLC6A14, CHAF1B, CREB5, GPD2, CDC73, SLC44A1, GCSH, PLAGL2, GOLGA4, BCORL1, RPS11, CNOT8, RBM47, APOBEC3D, CAVIN2, ISLR, RGS10,
IKZF4, TRMT61B, DNAL1, WAPL, CHPF, SIGLEC11, CBFA2T3, KIF18A, NOVA1, STX7, FUCA1, KDELR2, GCNT3, TRIM4, CRADD, IL36R, MATN3, ALDH1A2, ARHGAP30, SH2D2A, ACAA2, ABCA3, TUBB8, ABCF1, PDIA4,
SNRPN, PEPD, SERPING1, CCKBR, SGPL1, CYP2C18, STT3A, TRIP6, EPN3, CAPNS1, KLK4, PLA1A, UGT2B17, SHOX2, PSMC4, ZNF208, EDAR, METTL4, BEX1, CHMP6, CRNN, ACADM, DSCAM, JDP2, VRK1,
ZHX2, SH2D3C, SLIT1, PLA2G10, PLXNA3, ZIC4, TSPAN7, MAP3K21, CNTLN, CTNNA2, GOLPH3L, ATF7, IGLL1, IL36RN, EIF2S2, ATG2A, SLC25A5, DYNLT1, SMARCD3, KRTDAP, NR1D2, ARL2, UBTF, CT55, POU3F1,
NUDT21, TNFAIP8, SCN5A, ZFYVE1, ACP1, MARK3, ZNF395, USP24, MYH10, MPDZ, RAB37, C6orf47, ST6GAL2, CEACAM21, NDUFB8, ADAMTS5, ESRRG, FRMD6, ABCC10, MAN2C1, PTH1R, AARS1, CHST11, RNASET2, RBCK1,
PHLDA3, ASH1L, HOXB5, GEN1, SOX13, SLC6A8, PLEKHA4, VPS72, USP44, DPP6, TGIF1, SIPA1, PREP, CERS1, USP37, SHKBP1, PAX9, ALKBH2, RGS12, RGS13, POLDIP3, MYBPH, GMNN, ZMAT3, WIPF1,
RHPN1, RORB, PARP4, SUGP1, CSNK2A1, LUZP4, LIMD1, PCDH1, GAL, P3H1, MYO18A, MAGI2, ASH2L, MTF2, BABAM2, BCL2L14, PTGIS, ADGRA2, ADCY8, SOST, UBA7, CERT1, ITM2B, MCTS1, CLK4,
HAX1, RAB14, DGKI, EXOC7, POLA1, MEX3C, MUL1, MUC12, SNRNP70, LYPLA1, CDH7, CHRD, OPCML, HAT1, UBA3, DEFB4B, CTAG1A, PDCD10, FUT9, MGAT3, EPPK1, STK31, RPS6KA4, DPAGT1, HINT2,
TPP2, CPEB3, PRAM1, TFCP2L1, PPP2R3A, PTGER2, LRTOMT, SNRPE, SRGAP3, CYTH4, CAV3, B4GALT5, TTF1, MICU1, OTX2, HOXB3, SIK3, GAPDHS, OVOL2, ALOX12B, PPP1R3C, SPINK5, TGOLN2, HOXA3, MUC13,
CYP2A6, UBQLN4, NDUFS1, SLC22A1, TBC1D7, SUDS3, PENK, KMO, GTPBP1, UGT2B4, SLC25A6, NRARP, TSPAN18, EIF3A, TRA2B, LY86, MICAL1, HINT1, STAC, CUL7, MAP4, CITED2, DUT, SLAMF9, ITPR2,
PRXL2A, AFF4, SERPINB13, MT1H, EIF3I, NLRP9, CHMP4A, HERC2, GLO1, ZKSCAN3, GGCT, RTCB, PDS5B, CCP110, EXOSC10, RGS6, GRK5, RPIA, GRSF1, MAP4K2, CRTC3, SSBP1, SAMD9L, UGT8, DBNDD1,
CXXC1, HMGB4, UBA6, LACTB, POLR1A, HSD11B1, KRT2, SF1, ITPKB, CECR2, CCNY, TMEM127, USP27X, MBD2, RPL3, ARIH1, PIK3R6, PCOLCE, B4GALT6, RPL29, GPC4, NRDE2, DYNLL1, TFB2M, CA3,
TRMT61A, KYAT1, RBM23, MAN1A1, PRPF8, ETV2, KLLN, CLPTM1, CSMD2, NOXA1, TPTEP2-CSNK1E, CTSA, UNC93B1, GH2, PIAS2, SERPINC1, PRDM14, KRT76, CHGB, P4HA3, BRCC3, SLC4A1, SERPINA4, FATE1, TENM1,
PELP1, SF3A3, PGLYRP1, MYH6, PYCR3, SLC22A2, NOLC1, MAGOHB, ELAVL4, PTPRM, TRIM37, PPP1R13B, LHX2, PYGB, ARID5B, STK26, PROK1, NCAPG2, SENP7, POLA2, STARD3, ZBED2, RAB13, SLC1A2, BLCAP,
NR6A1, HMGB2, ATP6V1C1, TP53INP2, DDIT4L, LAMA2, TRIM32, ELOVL6, H2AB2, PSMB7, GAB3, RFC3, SCAI, DCP1A, MTA3, GRHL1, TMEM14C, PGC, ERCC8, THOP1, CD5L, FUT6, PSMA5, ECHS1, ANXA10,
XAGE2, GDF3, ADCY9, CCAR2, DPYSL2, GTF2H1, FBXO42, PJA1, MED27, PIWIL3, CASZ1, PTGES2, TARS2, HECW2, UBR4, GRIK5, NXF1, POFUT4, TCFL5, OXTR, SACK1D, STAM2, NGEF, HEYL, DLEC1,
TRIM9, EPHA8, CYP3A5, TBC1D12, GREM2, C5, PCSK6, MUC15, SCT, PSMD4, MXD4, ANGPTL7, PLCE1, GRIN2B, UQCRFS1, SLC16A14, AQP9, CTNNA3, SLC7A2, CCDC80, MYO1B, WLS, SNAP29, NPR1, KHDRBS3,
GJB6, ELP6, GPC5, ATP6V0C, TBXAS1, SSX7, HEATR3, UPK3A, BUD31, PIMREG, KMT5B, DOCK5, PTPN3, PPP3CA, KLC1, RGS11, SLA2, LAGE3, AGRP, GPR17, TRMT10C, ADAMTS12, CDK15, PON1, GINS4,
TIAL1, USP36, PTPN9, ACIN1, JUNB, SPARCL1, KRT81, ATP5F1A, DCPS, C8A, ATP6V0D2, DSPP, CLEC14A, CCT3, TNNI3, UGT1A3, SMN2, SRGAP2, FYB1, SECISBP2L, KRT3, SLC23A1, TRIO, UGT2B11, HSPA1L,
GAP43, TRIM15, JAZF1, OVOL1, BANP, RPL10A, H4C5, CLEC4M, ABCA13, DNAH7, ZFX, COQ2, TUSC1, IER2, CYTIP, FBXL2, DNM1, HRH4, BICRA, BEX2, RPS28, COL15A1, CPSF6, ADAMTS2, PEX3,
CNTFR, PPP2CB, GATA5, SKA3, ABCB6, KLK8, NUP153, KIF7, TAF9, BDP1, POR, SCAMP3, CRHR1, PCIF1, MFAP2, TRIM13, CRTC2, DMKN, ADCY3, UBE2L3, CCNK, NRG3, TUSC3, CD164, IL31RA,
ARMC10, GBP3, GPS2, GP5, ERP29, PUM2, UGT2A3, CDSN, KLF1, SLC30A10, RPL30, ZRANB1, ST3GAL3, NEK9, MMP27, NT5C, LFNG, MAGEB6, AANAT, CCAR1, MED19, MBD1, EIF4H, PAH, MGRN1,
EPN2, GRIA2, USP20, MCHR1, EVI2B, MAGOH, SSR2, NRL, RNLS, ATAT1, PYGM, GALNT6, CHD6, PSMC2, CSH1, MVK, ZFP90, AGR3, BIN2, HOMER3, SCUBE2, WDR76, ABCA12, GH1, KRT72,
ZBTB32, ADAMTS20, CPT1B, RYR3, TARS3, TMEM31, RPS24, YRDC, PSMD2, CBR1, ABCG5, TXNDC5, USP29, DPF1, PANX3, PSME4, KRT80, EPB41L5, CA14, FOXA3, PTPRG, PANX2, KCNQ1, FKBP10, PTRH2,
NAE1, ADAM22, DCAF12, PCDH9, UBE2A, SPC24, NOP53, SAP30, CDK5R1, ISCU, CORO1C, EPHX1, PLCB2, PGRMC1, H1-4, RASA3, SERPINI1, ELK1, EXPH5, SPRR2B, CHAF1A, CDC14A, HNRNPH2, CA6, MFAP4,
PLXDC1, IQGAP3, TSPYL5, MEST, ST8SIA5, CIC, IL22RA2, ELOVL2, GOLGB1, ADARB1, FBXL5, CHRDL1, SMARCD2, SLC35A1, TEX15, TWF1, SEC31A, ACKR5, CELF2, GCK, SCUBE3, MLXIPL, LAIR2, FOXH1, EPX,
OPN5, KIF13A, PPAT, ENOX2, NR3C2, UGT2A2, ST6GALNAC4, ENO3, OTUB2, AHSG, WARS2, KLF17, PSMB6, HOXA1, POLN, PWWP2A, SESN3, OXCT1, PTPRR, GSPT1, HFE, ADIPOR2, SSRP1, NXF2B, TRIM7,
MXRA8, ANP32E, PAGE4, ADAM7, ABHD17A, KCNH8, TGM3, SLC22A3, TCEAL7, SEC23A, YOD1, INHBB, DUSP9, PRKAR2B, NPTN, DGAT2, FBLN5, HSPB6, PCSK2, SPATA33, STK33, TJP3, SLC30A8, DACH1, ROPN1,
P2RX5, UGT2B10, SMIM20, SLC13A5, ACADVL, CSTF2, OLIG1, SMARCAL1, CHST4, SYNE2, B4GALT1, ZKSCAN1, MFNG, GDF6, CNR2, SIGLEC14, SRA1, SLC6A11, RAB3IP, HBD, GNG10, TRPV5, SLC16A8, DSTYK, SLC6A2,
RASAL2, ITGAD, PHF20, ALDH1L1, CYP26A1, TNIP1, ABCC6, PRKCG, MSH5, DCXR, RHOT2, SLCO2A1, SELENBP1, RXRB, PPM1A, NEURL4, DKKL1, NMNAT2, SEMA3D, PPME1, FNDC1, RPRM, EXOSC5, NEFL, MMRN2,
ELF2, DNAJC2, NCAN, OAT, FAM133A, FKBP11, TAGAP, CHM, CALCRL, ENDOV, PPFIBP2, RTN4, RNMT, CCDC22, TULP1, NTMT1, RASSF7, RBM11, EMD, RGCC, SLFN12L, CCT2, UGT1A5, CYB5R3, BRSK2,
SEMA4C, PEF1, CEP350, RTP4, GRIA1, LTK, LTB4R2, FAM120A, FGF14, GALP, NOXO1, ELL, NPNT, ATRN, EMX2, CST4, ATP6V0B, GALNT12, SFMBT1, FCGBP, ARID3B, AIFM1, APOBEC4, ADGRB3, SMC6,
PLAC8, RPS29, WDHD1, SMOX, DNAJB9, MUC21, PNKP, PSENEN, LRRC8A, LAPTM5, SLFN12, UGT2B28, CADM2, ALX1, BHLHA15, CDH10, SLC27A3, CDC23, FBLN2, TBX19, REG4, DOK5, OTUD1, CALM2, RBM25,
SCN9A, GCH1, VPS35, DR1, TIPIN, TINCR, ZCCHC8, BCAM, H4C4, AADAT, KIF1B, QPCTL, PRKCH, RAB33A, PLTP, FGB, CPB1, PAGE5, SKI, PTBP3, NFRKB, CA7, GPM6B, TMOD4, SERPINB6,
CDH20, SALL1, NEK6, DCSTAMP, TMX1, COPB2, RPL38, SECTM1, CNTN5, EMP2, PUS7, NMNAT1, GLIS1, CCT5, GFRA3, TRH, LHCGR, TXLNA, SNRPD2, IDI1, MAPKAPK3, SUN2, ATP2A2, ETFA, SIX2,
CPNE1, SLC6A20, MAGEE2, NIM1K, GABRP, GAD1, NR2C2, PLCD1, FNIP1, MYLIP, MARCKSL1, LILRB3, ALAS1, TGM4, KIF20B, AKAP5, ABCA8, ZNF609, CARS1, TUT4, PSMB1, RNASEH2A, PCDH10, CTPS1, TINAGL1,
CISD2, AHCYL1, MRI1, MAT2B, KANK2, PDE4DIP, PARP12, MICAL2, REG3A, POU2F2, SEPTIN6, KCTD12, CRIM1, IL38, COMMD1, GLP1R, MPHOSPH8, ANAPC1, INF2, TRIM23, MAFF, RAB2B, CAMK1D, TRIM38, MAP3K10,
TTI1, PFAS, XAGE3, BMP3, SSTR3, SNW1, LRIG3, IRX1, NCEH1, SHCBP1, CACNA1H, SEMA6D, HABP2, KLF14, GSTA5, CNKSR3, CST2, RHBDF2, AJUBA, USP48, CALM1, EXT2, LAPTM4B, NKD2, ACTR2,
BACH1, ANO6, EI24, KTN1, NME6, EDA, GNAI3, ARID4A, MARCHF5, FKBP1C, RGS3, CDH12, GPBAR1, CENPU, CA8, RPLP2, PLPP2, MMS19, UBQLN1, IDH3B, FBN2, NETO2, COL4A6, RNASEH1, COG6,
LPCAT2, DCX, FANCB, PDP1, INTS12, KIF3A, RNF130, FBXO6, ZIC5, TRIP12, RPS9, SACK1A, KLF13, MSMB, PLOD3, RASGRP4, MEMO1, ASCL4, DYRK3, CYP7A1, NUDCD1, SEC13, NPRL2, MIP, MTREX,
ACACB, YWHAQ, SCGB1D2, CEP170, WNK2, PDLIM4, ZDHHC5, ZFYVE9, RAB3B, SHLD1, CYP26B1, DBT, NEXN, SRI, SUB1, BAZ2B, MYO6, NBPF10, SYT1, PSMD3, MT1B, SYTL4, ARHGDIG, PPP2R5E, RAI14,
THBS3, APH1A, UPK2, IFNW1, HOXD1, TAC3, SMNDC1, NCCRP1, ARHGEF17, MYCT1, ADAMTS15, OSBP, SMARCAD1, COXFA4L2, CALHM6, VIL1, APPL1, BLVRA, HOXB6, SGTA, MED15, RHOBTB1, KCNA1, COPS6, MKRN3,
KCNH5, PDE1C, AASDHPPT, THOC2, RGS8, TSPYL2, STK38L, ULK3, TARBP1, MASTL, GYS1, TRAP1, DUSP7, MT3, STRAP, EYA2, RMI1, PLAGL1, SHC3, ARL8B, RETREG1
